Psc (Posterior sex combs) (part 3 of 3)
Drosophila melanogaster, GTRD 18.06

Method: at least one ChIP-seq meta-cluster of the factor in the promoter, -1000 to +100 bp from the transcription start site

Bound genes, continued:
Eip75B, Hr96, FBgn0266526, tRNA:Ile-AAT-1-3, wapl, CG42741, tRNA:Met-CAT-1-4, capt, Mcad, ref(2)P, MKP-4, tRNA:Met-CAT-1-2, Diap1, Snx27, Hyccin, COX5A, CG10352, Cad96Cb, ppk12, Pi4KIIIalpha, CG2794, Dfd, yellow-f, frtz, Nop10,
drn, CheB38c, verm, Paip2, Paics, CG14304, CG15365, FBgn0265182, CG3726, Kal1, shd, ct, VhaM9.7-b, mir-2501, GlcAT-S, nonC, mei-P26, tRNA:Arg-TCG-1-1, Cog4, CG32795, CG11839, Plc21C, sff, Lamtor1, Smg5,
Ugt36A1, CG6788, lncRNA:CR33963, FBgn0019643, Nup214, CG15347, PolZ1, RpL35A, cdm, mim, Reph, CG17508, CG3434, RyR, Spt-I, MFS15, uncNacbeta, cag, Bre1, Rm62, Moe, Patr-1, CG9107, Non2, Spec2,
FBgn0031821, Vps28, wge, CG43167, lncRNA:CR44444, Gmd, Mur18B, svr, CG6171, wor, eEF2, Inos, Ir48b, Tret1-1, Pka-C1, Mtpalpha, Nagk, CG3857, Ubc7, CG17107, lncRNA:CR45355, tRNA:Arg-ACG-1-5, Fit1, snoRNA:Me18S-A1806, JhI-21,
Prosbeta2R2, lncRNA:CR45566, pr, CG10428, Buffy, l(2)gd1, Patronin, FBgn0259234, PolE2, gcl, CG4998, lncRNA:CR44754, C15, Con, skd, Pex1, CG8195, CG31109, Slik, snoRNA:Psi28S-3405a, CG9018, CG34163, CG9205, rpk, Adss,
g, CG34347, Zwilch, CG14982, CG1764, kraken, wuho, slbo, lncRNA:CR44127, SMC5, CG42494, su(sable), lncRNA:CR45352, mEFTs, CG8187, Cyp4e2, ens, Chro, Taf9, Gprk1, ND-PDSW, fus, Ugt316A1, GLS, snoRNA:Psi18S-1295,
PIG-U, Ilk, Cbp20, CG13326, lncRNA:CR44764, lncRNA:CR43899, Rpt1, CG8281, SF2, tara, lncRNA:CR44150, Scamp, Pex11ab, tRNA:Ser-GCT-1-1, CG4332, lncRNA:CR43174, tex, mir-13b-2, mtSSB, Swt1, GstE12, CG14456, Mdr49, Uev1A, l(3)L1231,
lncRNA:CR43626, Vps39, Scsalpha2, CG33932, Cisd2, Vsp37A, CG9674, Trp1, CG31915, CG43163, CG5828, Syt14, ScpX, Men-b, CG8237, mahj, CG34054, Hand, ND-B17, CG3036, CG8066, Prp39, CG32369, Arc42, pea,
trx, Socs36E, Acox3, Lrch, lncRNA:CR45595, Phf7, CG4615, Cul1, betaggt-I, Not1, cold, Nrt, CG7741, CG15239, dpr17, Sara, MCU, His2Av, Hsp23, Obp99b, CG6013, rod, klar, Lam, dmrt99B,
RNaseZ, slim, RpL11, CG44625, Nulp1, Tnpo-SR, Prosbeta3, aos, Myd88, Ggt-1, Pgant6, lncRNA:CR43929, tRNA:Pro-TGG-1-5, CG33111, CG6340, l(2)k14505, CG13743, mdy, didum, lncRNA:CR44999, tRNA:Ser-CGA-1-3, Rh5, MED15, TfIIS, Tao,
COX4, Gint3, tRNA:Leu-TAA-2-1, alpha-Man-IIb, reb, CG10347, osp, by, CG30103, Mybbp1A, CG43138, drl, CG7546, Idh3b, drosha, Srrm234, CG12081, fz, CG13748, pelo, Usp16-45, snoRNA:Or-aca4, Pak3, Chchd2, CG13287,
mRpL42, lute, magu, lncRNA:CR44310, eIF4E1, Pink1, gw, msn, CG4318, timeout, sick, l(2)34Fd, tRNA:Met-CAT-1-1, Cdk12, RpL18, beta-Man, SCCRO4, CG15784, CG13551, CG15628, Ns1, Wdr81, Tina-1, moi, l(2)SH0834,
CG34386, UQCR-11, Srlp, lncRNA:CR44016, FBgn0004364, CG17162, CG6833, CG12104, Ip259, klu, Cipc, Uch-L5, Sfxn2, lncRNA:CR44498, Lmpt, CG2201, pros, tRNA:Tyr-GTA-1-8, Cpr11B, Trx2, Cyp6a17, tRNA:Ile-AAT-2-1Psi, CG14194, qtc, Mrtf,
Dgkepsilon, abd-A, CG15706, ATPsynbeta, esc, Pgant2, CG7702, eg, lncRNA:CR31044, Sap-r, Scgbeta, Snoo, CG1172, Mec2, ALiX, lncRNA:CR44759, CG43861, Tep3, Tie, La, mRpL35, CG14130, lncRNA:CR45472, CG6770, CG46319,
Blos4, Sema5c, tRNA:Cys-GCA-1-1, cert, Dlic, Ac76E, RhoGAP71E, tna, asRNA:CR43257, ab, CG8312, CG1463, lncRNA:CR43459, Vajk1, lncRNA:CR45638, FBgn0284250, RpL24, crq, Irc, usp, cta, CG1635, tRNA:SeC-TCA-1-1, CG42637, Syx7,
CG31145, CG31140, Pex3, CG13707, l(3)73Ah, Jupiter, lncRNA:CR45559, CG31710, CG12123, HemK2, Galphas, CG13038, Ih, CG10177, ND-B18, Dlip2, CG11035, Vha16-1, CG11723, CG14414, cdi, ppk5, eIF2A, mura, SCCRO3,
CG10949, FBgn0010812, Golgin104, Girdin, CG10171, Cul5, Hsl, CG12920, snoRNA:hts-a, CG32243, Fad2, zfh1, nub, l(2)37Cd, Rabex-5, Tango11, asRNA:CR43426, Ide, ebd2, Rpn3, tRNA:Trp-CCA-2-3, grass, lncRNA:CR44784, CG5276, E(bx),
phtf, Pep, kel, ATPsyndelta, Alh, nxf2, CenB1A, Pfdn6, E(spl)m7-HLH, CG15435, Tbc1d15-17, HDAC6, w, FBgn0032361, mdu, Pnn, CG12290, CG6040, Hnf4, CG10333, fs(1)K10, tub, CG2186, Aps, CG3430,
Kap3, CG11398, Ctu2, Tsp66E, Tbcd, tRNA:Asn-GTT-1-7, ush, CG6845, Pdcd4, GstE3, SLIRP2, CG43982, jet, CG9393, Not10, slgA, tRNA:Leu-AAG-1-1, Gp150, tRNA:Ile-AAT-1-8, Alp12, Nthl1, Chd64, rux, CheB93b, tRNA:Asn-GTT-1-9,
bip1, CG40191, Dredd, Acn, Crk, CG30324, CG11695, RIOK2, MED7, CG8483, tRNA:Ser-CGA-1-4, CG4558, CG4119, sw, Hs2st, CG14352, CycE, lncRNA:CR44763, SmF, Cyp1, lncRNA:CR44284, lncRNA:CR44966, hdm, CG6324, RhoGAP100F,
Atox1, P32, mam, CG9331, tRNA:Glu-CTC-3-6, mRpL9, CG43783, Msr-110, Pfas, CG14085, T48, Atg14, Su(z)2, MFS14, Spn77Bb, CG31855, Traf4, tRNA:Lys-CTT-1-1, Pp1alpha-96A, tRNA:Asn-GTT-1-2, brv3, snoRNA:Psi28S-1837b, CG10874, Rpn5, Vps4,
CG14314, Esp, lncRNA:CR44946, Phm, RhoGAP93B, CG3349, mTTF, Rpp30, idc, CG8001, CG30430, mthl15, Oat, RpL41, CG6878, mei-218, gt, CG43341, bol, Tlk, mRpL4, snoRNA:Me18S-C1366, Ack-like, upd1, CLS,
CG17364, fal, CG4853, asRNA:CR42871, Polr2M, FBgn0050497, Hers, rn, Ocrl, Mob2, tRNA:Leu-TAG-1-2, msi, msl-3, asRNA:CR45874, Polr1F, scaf, Nadk1b, CG33679, dah, p120ctn, CG31638, Hsp110, Sfxn1-3, par-6, CG14036,
Fkbp12, CG44428, CG17928, Tcs1, snoRNA:U3:54Aa, CG7110, RpS8, CG4596, snoRNA:Me18S-A1576, CG33981, hbn, Cpsf160, Yeti, CG15822, Prx2, glec, Gale, CG13982, Edem1, CG15547, nes, XRCC1, CG17574, tacc, Rlip,
Gadd45, ey, CG5447, yellow-g, Gr5a, Gfat2, aux, tRNA:iMet-CAT-1-2, E(z), kermit, obe, tRNA:Pro-CGG-2-3, Trpgamma, eIF3d1, CG31370, Sap47, tRNA:Glu-CTC-3-9, snoRNA:Me28S-A2113, CG3407, CycA, alien, Herp, CG13775, CG7120, GstE2,
IP3K1, FBgn0038035, asRNA:CR44375, lncRNA:CR45700, CG42306, CG34299, olf186-M, Try29F, CG6689, CG12991, ACOX1, Rcd2, RanGAP, Ugt302C1, asRNA:CR45623, CG11145, TTLL15, spz4, ago, PRL-1, CG5250, ReepA, FAM21, wdn, CG5541,
CG7231, Nnf1a, CG17883, asRNA:CR45714, CG45428, CG31689, CG14174, Gli, RpS15, jim, Wdr59, CG8635, E(Pc), Tmem131, tRNA:Thr-AGT-1-5, drk, CG6356, CG31278, ntc, ND-23, CG4565, CG2147, ZnT86D, Pex2, Liprin-alpha,
Rgk1, Sec24CD, tRNA:Met-CAT-1-3, endos, RpS2, how, CG14715, lncRNA:iab4, CG7523, NaCP60E, fzr, CG30389, Atg13, RpL7, mir-275, Wnk, lncRNA:CR30055, CG15561, hop, CG11034, asRNA:CR44892, grn, zfh2, Mes2, tRNA:Lys-TTT-2-4,
CG3703, CG42724, Nedd8, CG1902, CG31122, CG14434, GILT1, xit, stc, Ent1, CG6638, tRNA:Ser-AGA-2-4, CG17325, Sirt4, CG1354, CG9171, COX5B, lama, Pask, CG8064, CG8461, grnd, CG9500, chrb, CG8841,
CG5835, CG14439, AdipoR, Dlg5, SpdS, snoRNA:Psi28S-3327b, CG11413, Nup58, Swip-1, CG11247, CG31125, CAH3, lncRNA:CR44769, CG13390, ps, Boh2, brm, FBgn0259979, Rpp25, ND-B8, slp2, lncRNA:CR32218, TTLL4B, AlaRS-m, lncRNA:CR44129,
CG7239, CheB93a, ana3, pre-mod(mdg4)-AA, CG4537, CG13501, asRNA:CR45620, Rpt3, PyK, CG31064, mthl14, GstT3, lncRNA:CR44714, MED25, hpRNA:CR46342, Ice2, Nost, CR43734, CG43074, lncRNA:CR44233, Lap1, Acp62F, alpha-Man-IIa, AstC, Chrac-16,
oxt, janB, MED10, vir, Rs1, CG8611, CG13185, AOX1, CG17597, lva, Hesr, r-l, tRNA:Lys-CTT-1-10, Sin3A, fabp, CG1840, CG32091, CG2930, iPLA2-VIA, raskol, Hrb87F, qm, Dif, Mcm5, MAN1,
CG42445, CG33272, FBgn0015393, gro, CG34370, BEAF-32, lncRNA:CR44918, PIG-Wb, twi, CG32264, asRNA:CR45969, tRNA:Pro-CGG-3-1, CG11267, FBgn0026370, ZnT41F, CG13295, Ndae1, gek, Hibch, CG31674, CG11149, CG14572, Ald1, CG43737, Sse,
CG42699, Myo31DF, CG8036, CG4198, Shawn, Meltrin, CG40485, Rab40, CG9135, CG10466, CG17834, asRNA:CR44370, CG6094, CG6006, CG3655, side, Rbcn-3B, Prp5, RhoGAP68F, CG13058, pygo, Gld, asRNA:CR44047, CG10674, caps,
Der-2, Ice1, lncRNA:CR45650, CG14275, Rpn8, Bx42, FBgn0037744, CG10973, dtn, Hs6st, Prosalpha5, NijB, CG9932, RhoGAP92B, Plod, CG15172, lncRNA:CR43685, mod(mdg4), tRNA:Leu-CAA-2-1, tank, mir-4911, CG14442, spdi, Pus1, CLIP-190,
Btk, Hip1, MED21, Fas1, CG6418, hth, Lhr, LRP1, Doc3, ETHR, Octbeta2R, ttv, CG30466, Sur, CG10254, tRNA:Asn-GTT-1-6, lncRNA:CR44662, Cdc37, Rai1, sima, eIF3k, CG3040, Ras85D, asRNA:CR45134, Tmem214,
Mcm7, CG5254, Cp19, Mnr, lncRNA:CR44517, lncRNA:CR44499, Set2, CG15213, fln, CG4239, par-1, lncRNA:CR44503, CG33725, snoRNA:Me28S-U3344a, CG7744, THADA, Ae2, CG32856, CG8507, CG12945, CG15537, asRNA:CR43467, CG9304, fray, hng3,
DIP-eta, wde, tRNA:Ser-TGA-1-1, SdhC, vir-1, CG8531, tRNA:Lys-CTT-1-4, Tmhs, SmD3, shep, Dbp21E2, lncRNA:CR44339, mfas, ema, CG7627, lncRNA:CR44308, Tep4, CG10962, galla-1, tRNA:Lys-TTT-2-1, nom, CG31321, Ufd1, Ehbp1, lncRNA:CR43716,
tRNA:Glu-TTC-1-5, twy, Pepck2, DCP2, Orc5, ap, CG44227, CCAP-R, CG3225, CG4511, MED30, Pdk1, Ttc19, CG18048, BtbVII, tRNA:Arg-TCG-2-4, fru, CG11007, Pfrx, tRNA:Phe-GAA-1-8, CG43319, Snx1, Sec15, Nepl4, FBgn0035987,
Surf6, CG43796, eve, CG11309, mir-4968, tRNA:Leu-AAG-1-3, CG12129, clu, CG10332, CG31493, CG15414, lncRNA:CR43995, CG9784, mRpL39, Baldspot, tRNA:Asn-GTT-1-5, Targ2, ana2, CG2218, Sptz, Upf1, LSm7, IntS8, H15, metro,
RpL37A, CG12375, wisp, Drgx, disco-r, CG32599, CG6126, Idgf2, asRNA:CR45305, Gug, Gpat4, CkIIalpha-i1, Doc1, Moca-cyp, nrv1, DPCoAC, CG7881, Bacc, lncRNA:CR44586, CG17230, Obp93a, CG43293, cnc, CG10336, fz4,
Ncoa6, CycD, CG11367, mio, CG31957, CG42516, ninaB, CG30423, CG11333, CG13605, IntS14, CG7458, Mic26-27, CG7943, trio, Mat1, Mical, nopo, mRpL12, FeCH, Nepl8, faf, asRNA:CR44168, snoRNA:SC35-a, RhoU,
Diedel, CG8320, fs(2)ltoPP43, CG1695, lncRNA:CR46259, Snx16, Khc-73, CG11658, Rok, E(spl)malpha-BFM, Gga, Abp1, Epg5, tRNA:Lys-CTT-1-8, CG12016, VhaPPA1-1, Pgi, CG13955, CG11085, CG5674, asRNA:CR44969, CG15930, CG16812, mthl5, ppan,
asRNA:CR45341, Edem2, SoYb, CG3808, tud, NFAT, htt, E2f1, MtnA, CG3793, Caf1-105, CG4872, lncRNA:CR45618, CG8176, Pi3K92E, Tim10, Echs1, E(spl)m6-BFM, Cul6, Pcf11, lncRNA:CR44092, tipE, Lint-1, Mgat2, mfrn,
Chi, CG42258, CG1024, Magi, CG1142, CG4374, Srg3, cyr, CG34253, CG1239, Cyp6u1, Myb, sdt, Fkbp39, c11.1, Gip, CG8132, SCaMC, CG9030, tRNA:Gly-GCC-1-13, crp, CG34310, CG4629, L2HGDH, CG9016,
Rab26, tRNA:Trp-CCA-2-1, rogdi, Smurf, EMC7, Ir60e, tj, CG11089, CG11629, tRNA:Glu-TTC-1-2, CG11593, Acyp2, CG5989, Psi, Mccc2, CG6933, CG15747, NHP2, DCTN3-p24, CG10341, CG32121, mRpL48, mlt, Ir60b, trr,
kmr, Rab8, mor, CG9986, lncRNA:CR45937, mRpL55, Nprl3, Hsdl2, Pka-R2, CG13398, Flad1, Vps15, CG16753, snoRNA:Me28S-A2589a, Usp5, CG6726, l(2)k01209, RtGEF, Glut4EF, HmgD, ArfGAP3, Nlp, Sulf1, snRNA:U1:95Ca, CR45033,
mbc, CG5787, eIF2alpha, Yip1d1, grk, Ndg, Ntan1, Eip78C, CG14721, Rev1, asRNA:CR45612, Rcc1, CG34194, CG43191, ctp, CG34117, lncRNA:CR43718, CG9577, stg, CG45060, CG14984, mir-966, CG9213, Atf3, tRNA:Asp-GTC-1-9,
dx, B-H1, CG14722, cmet, RpL34b, CG10764, Nop17l, Fkbp59, puml, Hr78, DnaJ-60, Prp8, CR43670, Roc2, lncRNA:CR43264, CG11563, Hsp70Ba, lncRNA:CR44904, tRNA:Trp-CCA-2-4, Socs16D, mei-217, slam, CASK, LpR2, Mvk,
Rab7, eIF3a, Syx6, hiw, d4, Golgin97, CG11791, lncRNA:CR45471, PIG-K, asRNA:CR44019, Spt, PCB, Pex10, tRNA:Ala-AGC-2-7, Hyls1, CG1309, CG12769, CG17486, mRpL11, sns, RfC38, lncRNA:CR45364, Cdc16, CG8405, CG5466,
CG13970, lncRNA:CR44985, Mco4, Su(Tpl), Ube3a, CG7772, Manf, temp, Nmdmc, CG2991, Ufc1, Xrp1, Vps52, CG8677, tRNA:Asn-GTT-1-1, CG16711, CG30122, CG31643, l(3)psg2, Axs, CG13004, qsm, CG7156, drm, CG31705,
Phb1, Elp1, mRpL17, Coq9, lobo, CG43155, Spn28Db, CG31751, CG6607, Mks1, bocks, ZnT77C, cyc, Tapdelta, RanBP3, lncRNA:CR44867, CG5853, CG32301, Lim3, DMAP1, Nipsnap, CG6180, Droj2, CCDC53, CG4042,
Naus, Spn27A, rempA, CG32365, CG7600, Abl, bib, CG17786, CG32266, CG15891, dysf, CheA56a, CG5664, VhaM9.7-c, tRNA:Gln-CTG-2-1, CG15601, CG10405, asRNA:CR43833, CG12115, Vha55, Dpm3, Lar, Dbct, Tctp, Bsg,
Snp, ninaE, Unc-76, tRNA:Ser-AGA-3-1, Leash, Pka-C3, ND-30, hang, Fak, CG6310, CG3281, Lectin-galC1, CaBP1, CG13609, CG8765, Eip63E, lncRNA:CR45755, Rbp1, MP1, snRNA:U12, Jwa, Hira, Dhps, Wnt10, CG7810,
morgue, Rac1, Nasp, Scm, Pde6, Gnpat, kibra, al, srp, tRNA:Asp-GTC-1-1, stau, Rpn11, pigs, SclA, CG5377, rgr, pum, side-VII, CG31922, Ets65A, Srp68, CG13014, rst, CG34039, RpL14,
nahoda, tkv, Tsp42Ea, Ranbp21, Ser, Dlip3, HP5, asRNA:CR45891, gpp, tRNA:Val-AAC-2-3, tRNA:Gly-GCC-1-3, scu, Gen, cni, Neos, Irk3, lncRNA:CR46499, su(f), mt:tRNA:Tyr-GTA, Pli, CG2059, Smg6, Sbf, kin17, AhcyL1,
sens-2, CG7991, eIF6, Abd-B, alpha-Man-Ia, lncRNA:CR45610, Dhdds, CG17343, CG11076, Aplip1, snoRNA:Psi18S-525b, CG31999, CG15046, NT5E-2, Galk, Polr2E, RluA-2, pns, AP-1sigma, rno, CG8043, fdl, wds, Zip48C, CG4611,
CG3817, CG33494, CG45263, Ipp, Fer3, TfAP-2, rut, cindr, CG34001, SKIP, lncRNA:CR45181, CG10055, CG8858, CG18135, Hmx, nclb, Art4, tRNA:Ala-CGC-1-1, CG33303, Rbp9, CG11168, tRNA:Glu-CTC-2-3, eyg, BuGZ, CG2698,
Taf10b, CG5726, CR11023, CG9886, Cbs, CG7988, CG18259, CG13698, CG8814, bbc, Tfb1, CG14435, snoRNA:Me28S-C3227a, Npc2a, RpLP1, RpS20, Ntf-2r, mRpS10, Irk1, CG10139, CG16953, Tsp42Eg, boi, mt:tRNA:Cys-GCA, CG11899,
CHKov1, pyr, loh, CG46311, CG7220, TBPH, CG42837, asRNA:CR45141, Wdr33, LysB, Cmpk, CG11807, atl, CG8833, CCKLR-17D3, Trl, CG13005, CG8326, FER, Elp5, CG8249, CG14408, CG9117, Pef, Nup35,
MEP-1, Mtl, CG13252, HDAC3, FBgn0265434, CG13334, RhoGAPp190, CG13380, CG8460, Cyp4d1, CG44139, asRNA:CR45629, CG5412, CG7582, lncRNA:CR44717, CG10631, Uba5, OXA1L, CG2901, Ada3, Dronc, CG32547, moody, CG11141, CG1632,
Ak6, Pu, Lrpprc2, ptc, CtsB, tRNA:Ser-CGA-1-1, CG5056, CG14657, CG42324, rdgB, Rcd-1, SerT, lncRNA:CR44299, vtd, Sf3b3, amx, tRNA:Glu-TTC-1-3, lncRNA:CR44531, RhoL, CG1371, Indy, mof, Dpm1, FBgn0039959, NitFhit,
dj-1beta, CG14244, M1BP, qkr58E-1, LeuRS-m, CG5510, CG4927, slpr, Idh3a, Orc2, CG34355, CG42495, Ip6k, IleRS, CG8516, Best2, Mcm6, CG4269, asRNA:CR46044, CG15012, out, ChLD3, modSP, Tpst, CG33155,
Pfdn5, Anp, EndoA, Nmt, Wdr92, ATPsynF, SK, asRNA:CR46262, nan, NUCB1, tRNA:Leu-AAG-1-4, CG32170, CG6923, Uba2, Vha26, lncRNA:CR45565, TBC1D23, CG42806, CG5068, tRNA:Arg-TCG-2-2, Tcs5, FBgn0083984, snoRNA:Me28S-C2645a, Prtl99C, CG2004,
Ubx, MetRS-m, CG12219, Atg1, Gbeta13F, mbm, CG13045, CG34446, tRNA:Leu-CAG-1-6, CG10628, heix, jumu, lncRNA:CR46258, Cnep1r2, bon, tey, Stam, vsg, ValRS, lectin-46Cb, CG15071, pAbp, Hsp67Ba, Cyp6a23, CG16974,
Rox8, Rab1, CG4766, CG6329, Gk1, RpS14b, BubR1, RPA1, CG32066, imd, IscU, CG10383, CG11788, zld, Ifrd1, tio, CG30380, Pph13, kat80, ocm, Fas3, phol, amon, cue, snoRNA:Psi28S-1175b,
CG10126, MRP, Eph, lncRNA:CR45640, bdg, CG4459, Grip75, spn-E, plx, tRNA:Val-CAC-2-3, Rb97D, Cyp18a1, Sf3b6, lncRNA:CR43654, CtsF, Fer2, CG33229, MAGE, CG43110, CG1116, CG3662, mthl1, mRpS18A, Snm1, CG13216,
fok, Cyfip, CG31344, CG17593, p23, msd5, lncRNA:CR44078, tRNA:Ser-TGA-2-1, Lipt1, Strn-Mlck, Adar, Psn, RpS9, stas, Gycbeta100B, Vha68-2, TM9SF2, tsr, hng1, IPIP, snoRNA:Psi28S-2566, BicC, asRNA:CR44429, Karl, kay,
CG17145, kdn, CG5555, Jra, mRpL53, CSN6, snoRNA:Psi28S-3342, Tsr1, CG13097, SMC1, CaMKII, RabGGTb, Obp99c, BBS5, lncRNA:CR44826, Snx17, CG11050, lncRNA:CR45585, Oatp74D, mir-986, lncRNA:CR44994, CG18596, CG5399, CG12159, Rfx,
CG8366, sea, Cdk2, Taf5, tRNA:Asp-GTC-1-7, ox, tRNA:Phe-GAA-1-5, Pect, Drp1, RpL30, UK114, lncRNA:CR45962, wun, lncRNA:CR44294, pes, Nxf3, CG15653, edl, eIF4A, CG6983, Dhc36C, CG10616, CG9586, asRNA:CR45162, CG13319,
sced, CG4286, Cerk, CG46314, Grip71, lncRNA:CR46090, ave, CG44838, CG11454, lncRNA:CR44652, CG18081, chif, Phk-3, lncRNA:CR45661, IP3K2, Papst2, Pex11c, NSD, lncRNA:CR45204, lncRNA:CR45593, asRNA:CR45549, RpS23, lncRNA:CR44713, CG12880, CalpB,
CG1598, CG8230, Dip-C, sug, CG12325, dpr19, cora, Sqor, CG8420, POSH, CG32720, Lsd-1, lncRNA:CR45327, RhoGAP15B, grp, CG13640, snoRNA:MeU6-A47, tRNA:Thr-AGT-1-6, snoRNA:U14:30Ea, tRNA:Leu-TAA-4-1, lncRNA:CR45820, Cog1, mRpL3, ND-51, HDAC1,
CG14073, ecd, Nle, Spt20, ex, Dolk, nmo, CG5262, spidey, CG5515, CG34288, Mfap1, EMC10, RhoGEF2, RecQ5, Sema2a, Pabp2, Fpgs1, CG11617, Mkp, tRNA:Cys-GCA-1-3, Cyp40, Rlb1, MICAL-like, CG5727,
Rcd5, trc, CG6044, CG10494, Wdfy2, barc, Pus7, org-1, asRNA:CR46005, Ttc7, CG11920, lncRNA:CR43945, CG45218, FBgn0025683, Ada2a, Mrm2, CG43759, tea, CG31869, eIF4E6, CG17803, CG32176, tRNA:Gln-TTG-1-2, Sym, CG32147,
bbx, tRNA:Gly-GCC-1-8, Rheb, CG3107, CG42353, Incenp, Vps37B, CG43072, CG18547, goe, HLH54F, ckn, Miro, Adf1, fz3, Tbh, tRNA:Glu-CTC-1-1, CG43190, Ndfip, CG1835, Sp1, CG33947, Flacc, CCT8, CG7378,
CG5535, Polr1E, tRNA:Ile-AAT-1-4, CG3251, lncRNA:CR45659, snRNA:7SKa, nrv2, CG8490, snoRNA:Psi28S-1153, Sec31, spn-B, bowl, CG44000, run, Strump, Nepl20, tefu, Stoml2, Fim, Nubp2, mesh, CG14817, CG5916, CG9799, Taf4,
jdp, Gs2, Aprt, Ref1, CG6959, Kank, Fitm, CG2617, CG5149, Coop, asRNA:CR44368, lncRNA:CR44103, CG43066, dob, Art3, Spt5, lncRNA:CR45949, Bulli, Uba1, CG1910, tsl, ArfGAP1, CG44532, CG16888, CG4658,
lncRNA:CR45670, lncRNA:CR42874, uif, CG3634, CG30089, CG15386, CG45049, tRNA:Leu-AAG-1-2, Prx6b, CG42526, CG9416, Wee1, CG13928, Ama, fj, lncRNA:CR44991, Prx4, vkg, CG10365, Wdr24, Sbds, CrebA, CG8202, zpg, hfw,
CG32436, CG2493, CG12818, CG2310, CG43658, REPTOR-BP, CG6254, CG42819, GstZ1, Rh4, chb, mir-9380, CG8093, Las, Atpalpha, CG30344, CG5339, CG34315, tRNA:Arg-ACG-1-8, gudu, mRpS21, CG6901, tRNA:iMet-CAT-1-5, CG7218, Pcif1,
CG1907, Dus1, mRpL24, CG42535, Eip63F-1, tRNA:Gly-GCC-1-7, emei, CG5731, sax, rin, gl, Bx, CG32573, Polr2C, CG30503, kek5, CG2852, Pdss2, melt, Spag1, CG13484, CG42700, GstE10, Ric, Pi3K68D,
CG43389, bi, Sumo, Nipped-A, Dus3, Arp53D, Abca3, ClC-b, SrpRalpha, Tailor, snoRNA:Psi28S-2444, CG8399, CG7044, Rab11, CG3277, CG30394, msl-2, CG43246, CG31100, CG4390, CG6761, Or9a, Rala, Rad23, JhI-26,
CG17600, CG12237, CG6843, RpS27, CG43102, FASN1, shu, Ncc69, CG8435, Trmt61, ZnT49B, CG1486, CG7246, CG32213, lark, Sec23, CG4612, rdgC, hh, Eglp1, Bet3, CG5592, Cyp6a22, CR45716, CG9547,
dsf, Poxm, ash2, lncRNA:CR43963, CG7692, Mdh1, CG14609, D2hgdh, FBgn0028993, asRNA:CR45028, HDAC11, ATPsynB, tau, Lnk, l(3)05822, tou, SkpA, CCT4, MFS16, Cirl, CG10939, CG15771, CG33695, twr, thw,
Prosalpha2, Fas2, RpL27A, Prosbeta5, beag, CG40228, mirr, Rbfox1, CG32708, PAN2, SNRPG, betaGlu, AttD, CG5043, CG32161, COX7B, Sws1, Ype, FBgn0262511, FBgn0267912, Vps11, snoRNA:Me28S-U2134a, BNIP3, kri, CG17562,
CG12702, snoRNA:229, Cp110, CG30094, CG34376, Trap1, Polr3K, Drice, jbug, Ddx1, abo, CG13599, LanB2, lncRNA:CR43303, CG5087, snoRNA:U49:66Db, Vps13D, FBgn0001981, Nepl19, E23, Tak1, CG10638, sgg, PPO3, tRNA:Gly-GCC-1-10,
alka, tRNA:Trp-CCA-2-6, dpr18, CG9518, Prp19, lncRNA:CR44938, CG9328, CG3618, rdx, chico, CDase, CG5808, Sar1, lncRNA:CR43256, bru3, CG9636, CG2614, Vps13, CG14483, PpV, yellow-h, vnd, salr, Ubi-p63E, kairos,
CG11069, Slmap, Best1, CG42327, lncRNA:CR43988, mir-4957, VhaAC45, Pdp, IM18, Tsp26A, Brca2, CG3842, Pino, FBgn0265189, Nmnat, CG18262, FBgn0285962, CG10445, CG5721, CG31633, CG13850, Nep3, lncRNA:let7C, Kap-alpha3, blot,
Gle1, beta-Spec, Eogt, CG14441, CG2909, UQCR-C1, RfC4, Cpr49Ab, Ilp5, Gart, Esyt2, tRNA:Ala-AGC-2-6, ana, Mad1, Myo10A, snoRNA:Psi18S-1275, Zyx, CG6136, kirre, AIF, blw, cu, CG3309, RpS3A, CG12384,
CG31407, CG14238, CG32407, mamo, pdgy, CG18507, CG11882, CG7950, Septin5, tRNA:Ser-AGA-2-5, FBgn0261353, CR33222, PAPLA1, mir-3643, Vhl, pHCl-1, Muted, Pex14, CRIF, Khc, Not3, tRNA:Cys-GCA-3-1, CG5439, Jon25Bi, dco,
CG5196, robo2, Polr1D, CG44085, asRNA:CR44107, crc, CG33465, PGAP2, retn, ATbp, vig2, asRNA:CR45131, lolal, CHKov2, lncRNA:CR46036, ND-ACP, Cyt-c-p, loco, CG13623, CG14621, Sxl, ZAP3, Rad1, Ten-a, CG9849,
CG13912, san, CG2765, lace, CG32263, Fhos, velo, tRNA:Ala-AGC-2-2, mRpS6, HmgZ, CG11983, CG11638, Stt3B, tRNA:Lys-CTT-1-3, nej, snRNA:U6:96Aa, CG33995, ASPP, Mst85C, Ptpmeg, sub, CG8788, CG7011, SsRbeta, B4,
toe, Cortactin, pasi2, asRNA:CR45928, ewg, RpL24-like, Apt1, ham, Cyp6a2, Herc4, Ldaf1, Kdm4B, Sod3, solo, CG4622, CG17855, CG5359, Elys, l(1)G0320, Hou, Sec10, lectin-28C, miple2, tRNA:His-GTG-1-1, CG14326,
RpL37-1, l(2)37Bb, CG2924, Hil, CG10738, CG31612, lncRNA:CR44392, Agpat3, CG3894, CG10470, KrT95D, tRNA:Tyr-GTA-1-1, Ars2, CG14647, CG11523, CG3224, Sarm, Sf3a1, RNaseMRP:RNA, mip120, Vha36-1, mdlc, mRpL40, lqf, Naa35,
STUB1, snoRNA:Psi18S-1086, CG11596, CG7884, CG5902, lncRNA:CR44760, Dab, nkd, lncRNA:CR44593
